Ankylosing spondylitis
Homo sapiens, Enrichr library Jensen DISEASES

Set type: genes associated with a disease
Resource: http://diseases.jensenlab.org/

Genes (24):
- MALRD1 (MAM and LDL receptor class A domain containing 1)
- CSF2RB (colony stimulating factor 2 receptor subunit beta)
- IL1R1 (interleukin 1 receptor type 1)
- UBE2E3 (ubiquitin conjugating enzyme E2 E3)
- SNAPC4 (small nuclear RNA activating complex polypeptide 4)
- ERAP1 (endoplasmic reticulum aminopeptidase 1)
- HLA-B (major histocompatibility complex, class I, B)
- H2BC5 (H2B clustered histone 5)
- SLC17A2 (solute carrier family 17 member 2)
- TREML4 (triggering receptor expressed on myeloid cells like 4)
- MICA (MHC class I polypeptide-related sequence A)
- BTN1A1 (butyrophilin subfamily 1 member A1)
- KIF21B (kinesin family member 21B)
- CAST (calpastatin)
- IL12B (interleukin 12B)
- PTGER4 (prostaglandin E receptor 4)
- H1-3 (H1.3 linker histone, cluster member)
- BTN2A1 (butyrophilin subfamily 2 member A1)
- LTBR (lymphotoxin beta receptor)
- ANTXR2 (ANTXR cell adhesion molecule 2)
- EDIL3 (EGF like and discoidin domains 3)
- IL23R (interleukin 23 receptor)
- RUNX3 (RUNX family transcription factor 3)
- TBKBP1 (TBK1 binding protein 1)
